Organism: Homo sapiens
Source: DSigDB
Evidence: PubChem bioassay activity

Targets (4):
- CYP1A2 (cytochrome P450 family 1 subfamily A member 2)
- CYP2C19 (cytochrome P450 family 2 subfamily C member 19): Potency 0.631 uM
- CYP2C9 (cytochrome P450 family 2 subfamily C member 9): Potency 10.0 uM
- HPGD (15-hydroxyprostaglandin dehydrogenase): Potency 28.1838 uM

Compound: Tarenflurbil
